ANGPTL6
Homo sapiens, miEAA, NPInter mature

microRNAs (8):
- hsa-miR-635
- hsa-miR-370-3p
- hsa-miR-541-3p
- hsa-miR-1976
- hsa-miR-644a
- hsa-miR-589-3p
- hsa-miR-654-3p
- hsa-miR-1296-5p
